Organism: Homo sapiens
Source: Gene Ontology annotations
Aspect: molecular function
Evidence codes: IBA biological aspect of ancestor; IDA direct assay; IEA electronic annotation; TAS traceable author statement

Genes annotated directly (3):
- FFAR1 (free fatty acid receptor 1): enables, IDA PMID:24130766; TAS; IBA; IEA
- GPR31 (G protein-coupled receptor 31): enables, IBA; IEA
- GPR174 (G protein-coupled receptor 174): enables, IEA

Further genes annotated to more specific terms (15):
GPR12, SPHK1, LPAR1, S1PR5, S1PR4, LPAR4, GPR6, GPR3, LPAR3, LPAR6, S1PR2, S1PR3, S1PR1, SPHK2, LPAR2

GO term: bioactive lipid receptor activity
Combining with a bioactive lipid and transmitting the signal across the membrane by activating an associated G-protein; promotes the exchange of GDP for GTP on the alpha subunit of a heterotrimeric G-protein complex. A bioactive lipid is a lipid for which changes in lipid levels result in functional consequences in a variety of cellular processes.
Identifier: GO:0045125
Parent terms: is a G protein-coupled receptor activity
Child terms with annotated genes: sphingosine-1-phosphate receptor activity (10); lysophosphatidic acid receptor activity (5)
